# GLIS3 (GLIS family zinc finger 3) (part 3 of 4)

Organism: Homo sapiens
Source: UniBind robust binding sites
Method: ChIP-seq peaks with a well-placed motif match, within 1000 bases of a transcription start site; from most of the collection's experiments

Genes with a site, most supported first, continued:
ENSG00000288837, TMEM161A, ENSG00000213999, ENSG00000064489, RFXANK, BORCS8, NCAN, GATAD2A, CILP2, LPAR2, GMIP, ZNF101, ZNF730, AC074135.1, AC005394.1, AC011524.1, RN7SL340P, VSTM2B, VSTM2B-DT, AC011474.2, POP4, PLEKHF1, C19orf12, ENSG00000289030, CCNE1,
ZNF536, AC005597.1, TSHZ3, ENSG00000267662, PDCD5, ANKRD27, RHPN2, AC008738.1, ENSG00000289378, LRP3, AC008738.7, CEBPA, CEBPA-DT, CEBPG, PEPD, CHST8, KCTD15, ENSG00000277013, ENSG00000289539, GARRE1, UBA2, LOC124904695, WTIP, ZNF181, AC020910.5,
ZNF792, GRAMD1A, ENSG00000269303, SCN1B, HPN, FXYD3, MIR6887, LGI4, ENSG00000221857, FXYD1, ENSG00000279619, FXYD5, LSR, AC002128.2, USF2, MAG, DMKN, RBM42, UPK1A, KMT2B, IGFLR1, LIN37, TEX14BP, NPHS1, KIRREL2,
APLP1, NFKBID, ENSG00000280194, SDHAF1, SYNE4, OVOL3, CAPNS1, AC092295.1, ZNF260, ZNF382, ZNF527, ZFP30, SIPA1L3, WDR87, DPF1, PPP1R14A, YIF1B, KCNK6, AC005625.1, PSMD8, AC005789.1, GGN, SPRED3, TSLIG3C, RASGRP4,
RYR1, AC104534.1, SIRT2, NFKBIB, CCER2, ENSG00000269547, FBXO17, AC011455.6, ACP7, ENSG00000269172, SYCN, IFNL4P1, LRFN1, GMFG, SAMD4B, AC011445.2, ZFP36, PLEKHG2, SUPT5H, DLL3, SELENOV, DYRK1B, ZNF780A, AC005614.1, ENSG00000269749,
MAP3K10, TTC9B, AKT2, PRX, SERTAD3, SERTAD3-AS1, BLVRB, SPTBN4, SHKBP1, NUMBL, EGLN2, RN7SL718P, AXL, HNRNPUL1, CCDC97, LOC105372401, TGFB1, TMEM91, B3GNT8, ERICH4, CEACAM6, ARHGEF1, ERFL, RABAC1, ATP1A3,
ENSG00000285505, ZNF574, DEDD2, CIC, PAFAH1B3, PRR19, TMEM145, MEGF8, ENSG00000213904, CEACAM8, LINC03078, CD177, PHLDB3, ZNF576, IRGQ, SRRM5, ZNF428, SMG9, KCNN4, ZNF223, ZNF284, ZNF234, ENSG00000289428, ZNF233, ZNF180,
PVR, ENSG00000288773, BCL3, MIR8085, CBLC, APOE, APOC1, GEMIN7, PPP1R37, ENSG00000267348, AC005757.1, MARK4, CKM, KLC3, PPP1R13L, POLR1G, ERCC1, FOSB, RTN2, PPM1N, EML2, MIR330, EML2-AS1, ENSG00000279407, FBXO46,
SIX5, ENSG00000267395, FOXA3, NOVA2, CCDC61, IGFL4, HIF3A, ENSG00000269151, CCDC8, AC011484.1, PNMA8B, PTGIR, GNG8, DACT3, PRKD2, STRN4, SLC1A5, AC008622.2, ARHGAP35, NPAS1, MIR3190, MIR3191, BBC3, LOC124904731, CCDC9,
AC008532.1, DHX34, ENSG00000288827, MEIS3, SLC8A2, NAPA, BICRA, AC010519.1, BICRA-AS2, SELENOW, TPRX1, ZNF114, ENSG00000268186, ODAD1, SYNGR4, GRIN2D, LMTK3, SULT2B1, SACK1E, DBP, SEC1P, CA11, FUT2, IZUMO1, FUT1,
PLEKHA4, PPP1R15A, SAXO3, CGB7, ENSG00000283251, LIN7B, PPFIA3, C19orf73, HRC, TRPM4, PTH2, SLC17A7, FLT3LG, ENSG00000273189, RPL13A, FCGRT, RRAS, PRMT1, ADM5, FUZ, PTOV1, PTOV1-AS1, PNKP, IL4I1, ATF5,
NUP62, MYH14, SPIB, MYBPC2, ENSG00000289950, ASPDH, LRRC4B, SYT3, C19orf81, SHANK1, CLEC11A, ACP4, KLK4, KLK5, KLK6, AC011483.1, KLK11, KLK13, IGLON5, CLDND2, ENSG00000269403, SIGLEC10, SPACA6, ZNF616, ZNF808,
ZNF701, ZNF83, LOC122539214, ZNF321P, ZNF160, ZNF347, ENSG00000290987, ZNF331, MYADM, MIR935, CACNG6, TARM1, CNOT3, TMC4, ENSG00000224579, ENSG00000249189, ENSG00000250507, ENSG00000275210, TTYH1, LENG8, ENSG00000267265, RDH13, EPS8L1, PPP1R12C, AC010327.8,
TNNT1, DNAAF3-AS1, ENSG00000267110, PPP6R1, HSPBP1, BRSK1, ENSG00000268729, KMT5C, COX6B2, GARIN5B, IL11, AC020922.3, TMEM238, RPL28, UBE2S, ISOC2, C19orf85, ZNF628, ENSG00000269859, NAT14, SBK2, SBK3, ZNF579, ZNF524, FIZ1,
ZNF865, ZNF581, ZNF580, CCDC106, U2AF2, ZNF787, ZNF543, ZNF211, ZSCAN18, LOC124904784, A1BG-AS1, A1BG, ENSG00000268049, ZNF324B, ZNF446, AC012313.7, MZF1, RPL23AP79, FAM110C, SH3YL1, ACP1, ALKAL2, LOC105373346, TMEM18, TMEM18-DT,
ENSG00000227713, ENSG00000223751, LINC01115, AC113607.1, SNTG2, SNTG2-AS1, PXDN, ENSG00000232057, ADI1, LOC124907725, RNASEH1, RNASEH1-DT, ENSG00000286905, AC010907.1, SOX11, ENSG00000224128, AC108025.1, LOC112268411, RSAD2, CMPK2, RNF144A, ENSG00000236790, ENSG00000236008, ID2, MBOAT2,
ENSG00000290023, ENSG00000244310, ADAM17, ENSG00000271855, YWHAQ, ENSG00000243491, TAF1B, KLF11, CYS1, RRM2, HPCAL1, LOC101929691, ODC1, ENSG00000257135, ATP6V1C2, KCNF1, RPL6P4, FLJ33534, CIMIP5, SLC66A3, ROCK2, E2F6, GREB1, LPIN1, AC113608.2,
MYCN, MYCNOS, CYRIA, SMC6, GEN1, KCNS3, RDH14, MATN3, SDC1, PUM2, RHOB, ENSG00000290108, AC023137.1, HS1BP3, GDF7, APOB, ENSG00000270654, AC012506.1, AC012506.3, FKBP1B, PFN4, FAM228B, ENSG00000276087, ITSN2, ADCY3,
POMC, DNMT3A, DTNB, KIF3C, RAB10, GAREM2, OTOF, CIB4, DPYSL5, MAPRE3, AGBL5-AS1, OST4, EMILIN1, CGREF1, ENSG00000236099, SLC30A3, GTF3C2, GTF3C2-AS2, ZNF513, KRTCAP3, FNDC4, SUPT7L, SLC4A1AP, LINC01460, PPP1CB,
LOC100505774, SPDYA, AC097724.1, WDR43, TOGARAM2, CLIP4, YPEL5, LBH, ENSG00000280154, ENSG00000278908, AC009301.1, GALNT14, MEMO1, BIRC6, LINC00486, LTBP1, FEZ2, STRN, PRKD3, PRKD3-DT, CDC42EP3, RMDN2, CYP1B1, CYP1B1-AS1, RNU6-951P,
ENSG00000271443, HNRNPLL, SOS1, MAP4K3, MAP4K3-DT, TMEM178A, MTA3, HAAO, ENSG00000288886, ENSG00000232202, LINC02590, LOC107985876, ZFP36L2, LINC01126, PLEKHH2, ENSG00000276229, ENSG00000277809, LINC01833, ENSG00000274547, ENSG00000276048, SIX3, SIX3-AS1, AC009236.2, EPAS1, SOCS5,
ENSG00000222005, BCYRN1, EPCAM, MSH2, MSH2-OT1, MSH6, FBXO11, STON1-GTF2A1L, STON1, PSME4, ACYP2, SPTBN1, EML6, MTIF2, PPP4R3B-DT, PPP4R3B, EFEMP1, CCDC85A, FANCL, AC007250.1, ENSG00000233723, ENSG00000228590, AC007381.2, REL, REL-DT,
PUS10, PEX13, SANBR, AHSA2P, USP34, USP34-DT, FAM161A, ENSG00000289247, B3GNT2, TMEM17, EHBP1-AS1, OTX1, UGP2, ENSG00000289943, PELI1, AFTPH, ENSG00000260101, ENSG00000226756, SERTAD2, LINC02576, CEP68, LINC02245, RAB1A, ACTR2, ENSG00000273763,
CNRIP1, APLF, FBXO48, PROKR1, GKN2, GFPT1, ANXA4, PCBP1, PCBP1-AS1, C2orf42, TGFA, ADD2, FIGLA, VAX2, ENSG00000277764, ATP6V1B1, NAGK, AC007881.3, ZNF638, DYSF, SPR, EMX1, SFXN5, RAB11FIP5, AC010913.1,
SMYD5, FBXO41, RNA5SP97, DGUOK-AS1, TET3, BOLA3, BOLA3-DT, MOB1A, RTKN, WBP1, PCGF1, TLX2, AUP1, HTRA2, LOXL3, DOK1, LOC102724497, HK2, TACR1-AS1, GCFC2, AC005034.6, CTNNA2, LRRTM1, SUCLG1, ENSG00000289076,
ENSG00000186854, TMSB10, TCF7L1, CAPG, SH2D6, MAT2A, PARTICL, TMEM150A, SFTPB, RNU1-38P, ST3GAL5, ENSG00000232504, REEP1, KDM3A, RMND5A, RNF103-CHMP3, ANAPC1P2, EIF2AK3-AS1, RPIA, EIF2AK3, IGKC, LSP1P4, ENSG00000233105, MAL, ENSG00000233850,
ENSG00000288960, PROM2, AC008268.1, ADRA2B, ASTL, STARD7, ENSG00000204685, AC021188.1, ARID5A, CNNM3, ENSG00000289135, ANKRD39, SEMA4C, AC092636.1, ANKRD36, AC017099.2, COX5B, CNGA3, AC092675.2, INPP4A, CRACDL, TSGA10, LIPT1, ENSG00000273155, NMS,
NPAS2, ENSG00000289077, TBC1D8-AS1, IL1R1, LINC01159, ROSSALIND, TGFBRAP1, AC108058.1, FHL2, NCK2, GCC2, LIMS1, GCC2-AS1, CCDC138, SH3RF3, ENSG00000259863, MIR4265, SEPTIN10, SOWAHC, MALL, ACOXL, ANAPC1, MERTK, ZC3H6, TTL,
SLC20A1, ENSG00000237753, CKAP2L, ENSG00000234174, PAX8, ENSG00000225398, PGM5P4-AS1, MIR1302-3, ENSG00000287165, WASH2P, ACTR3, AC110769.2, DPP10, DPP10-AS1, ENSG00000236255, CCDC93, ENSG00000279227, C1QL2, STEAP3, DBI, TMEM37, CFAP221, PTPN4, EPB41L5, RALB,
LINC01101, AC018866.1, GLI2, AC067960.1, TFCP2L1, RNU4ATAC, ENSG00000265451, CLASP1, NIFK-AS1, CNTNAP5, CNTNAP5-DT, GYPC, AC012508.1, AC012508.2, LOC105373604, CYP27C1, ERCC3, AC068282.1, MAP3K2, MAP3K2-DT, MIR4783, MYO7B, LIMS2, SFT2D3, RNA5SP103,
LINC02572, ENSG00000286957, LINC01856, ENSG00000291116, RAB6C, RAB6C-AS1, SMPD4, MZT2B, NOC2LP1, PTPN18, AMER3, LOC124907890, ARHGEF4, ARHGEF4-AS1, SMIM39, PLEKHB2, MIR4784, SMPD4BP, MZT2A, LINC03124, CDRT15P3, AC103564.1, ENSG00000230992, GPR39, RN7SKP103,
LYPD1, NCKAP5-AS2, AC092623.1, MGAT5, ENSG00000287463, CXCR4, THSD7B, SPOPL, ENSG00000228043, NXPH2, QTMAN-AS1, QTMAN, AC009951.5, ZEB2, ENSG00000232606, ENSG00000287115, ACVR2A, ENSG00000231079, LYPD6B, LYPD6, RND3, NMI, FMNL2, GALNT13, KCNJ3,
AC061961.1, NR4A2, GPD2, AC096589.1, ACVR1C, UPP2, ACVR1, PKP4-AS1, WDSUB1, MARCHF7, AC009961.1, LY75, LY75-CD302, PLA2R1, LINC02478, RBMS1, KCNH7, FIGN, GRB14, GALNT3, TTC21B, SCN9A, STK39, LRP2, ENSG00000213160,
ENSG00000214369, SSB, UBR3, ENSG00000213981, SP5, LINC01124, GAD1, GORASP2, TLK1, DCAF17, METTL8, CYBRD1, ENSG00000288958, DLX2, DLX2-DT, AC104088.3, PDK1, ENSG00000225205, RAPGEF4, RAPGEF4-AS1, CDCA7, LOC100289479, SP3, ENSG00000289296, AC016737.2,
WIPF1, ENSG00000290018, AC010894.3, CHN1, EVX2, HOXD13, HOXD11, HOXD8, HOXD4, HOXD3, ENSG00000226363, MTX2, ENSG00000213069, NFE2L2, AC079305.1, OSBPL6, CHROMR, PRKRA, PJVK, ZNF385B, MIR1258, UBE2E3, ENSG00000236153, ITGA4, CERKL,
ITPRID2, ENSG00000260742, ITGAV, GULP1, ANKAR, AKAP19, MFSD6, NAB1, AC006460.2, GLS, MYO1B, MYO1B-AS1, NABP1, ENSG00000288900, TMEFF2, SLC39A10, DNAH7, STK17B, CCDC150, ENSG00000282836, PGAP1, COQ10B, HSPE1, HSPD1, HSPE1-MOB4,
PLCL1, SATB2, SATB2-AS1, FTCDNL1, SPATS2L, KCTD18, ORC2, ENSG00000183308, NDUFB3, HYCC2, CFLAR, TMEM237, AC007279.2, ALS2, ENSG00000289026, KIAA2012, AC079354.3, AC064836.3, FAM117B, ICA1L, CYP20A1, ENSG00000289294, RAPH1, PPIAP68, ENSG00000227946,
NDUFS1, EEF1B2, KLF7, MIR7845, FZD5, IDH1, IDH1-AS1, PIKFYVE, ENSG00000289113, IKZF2, SPAG16, ENSG00000196096, ATIC, FN1, ENSG00000230695, MARCHF4, MIR6809, TNS1, TNS1-AS1, ENSG00000291236, ARPC2, GPBAR1, TMBIM1, PNKD, CATIP,
CATIP-AS2, CTDSP1, VIL1, TTLL4, WNT10A, LOC124906119, CDK5R2, FEV, CRYBA2, IHH, NHEJ1, CNPPD1, ENSG00000290093, ABCB6, TUBA4A, TUBA4B, DNAJB2, PTPRN, RESP18, ENSG00000232789, DES, SPEG, CHPF, TMEM198, OBSL1,
SLC4A3, ENSG00000290000, SGPP2, FARSB, MOGAT1, AP1S3, SERPINE2, CUL3, COL4A4, COL4A3, AGFG1, MIR5703, AC064853.1, SCYGR4, SPHKAP, TRIP12, FBXO36, SLC16A14, ITM2C, GPR55, C2orf72, B3GNT7, NMUR1, TEX44, AC104634.2,
ENSG00000289018, MIR1244-1, COPS7B, PDE6D, NPPC, DIS3L2, ENSG00000275157, ALPP, ECEL1P2, ENSG00000204121, DIS3L2P1, PRSS56, CHRNG, EFHD1, ENSG00000237784, ARL4C, ENSG00000280744, AGAP1, GBX2, DRC11, MLPH, ENSG00000289261, LRRFIP1, RAMP1, SCLY,
KLHL30, ERFE, LINC02610, AC012485.1, HES6, ASB1, HDAC4, AC093802.2, NDUFA10, OTOS, AC124861.3, AC124861.1, GPC1, MIR149, GPR35, AQP12B, KIF1A, MAB21L4, UICLM, SNED1, AC093585.1, ENSG00000225521, HDLBP, SEPTIN2, STK25,
ENSG00000289555, BOK, LOC105373974, ATG4B, THAP4, D2HGDH, ENSG00000215023, NEU4, LOC124905349, PDCD1, ENSG00000233806, AC093642.7, ZCCHC3, NRSN2, NRSN2-AS1, TRIB3, RBCK1, CSNK2A1, TCF15, SRXN1, SCRT2, ENSG00000270299, FAM110A, TMEM74B, ENSG00000274269,
SNPH, NSFL1C, SIRPA, AL117335.1, PDYN-AS1, STK35, ENSG00000226644, ENSG00000286022, AL121899.4, NOP56, MIR1292, EBF4, ENSG00000241690, C20orf141, PCED1A, VPS16, OXT, AVP, UBOX5-AS1, LZTS3, DDRGK1, SLC4A11, DNAAF9, ADAM33, HSPA12B,
CDC25B, PANK2, ENSG00000229539, SMOX, PRNP, PRNT, SLC23A2, CDS2, PCNA, GPCPD1, CHGB, ENSG00000182621, AL354824.1, AL050403.2, BTBD3, SEL1L2, MACROD2, ENSG00000273998, PCSK2, AL359511.3, BFSP1, DSTN, RRBP1, OVOL2, RBBP9,
SLC24A3, ENSG00000287430, RPL12P12, ENSG00000280229, INSM1, KIZ, XRN2, AL117332.1, NKX2-4, LOC105372558, NKX2-2, LINC01726, LINC00261, ENSG00000228935, CD93, RNA5SP478, NAPB, CST3, CST2, CST5, SYNDIG1, APMAP, AL035661.2, ACSS1, VSX1,
ENTPD6, ENSG00000279322, ABHD12, GINS1, NINL, ZNF337, ENSG00000226465, ENSG00000227195, HM13-AS1, RNU6-384P, AL110115.2, ENSG00000289875, COX4I2, BCL2L1, TTLL9, DUSP15, ENSG00000226239, HCK, ASXL1, NOL4L, ENSG00000286311, AL133343.1, NOL4L-DT, DNMT3B, MAPRE1,
BPIFB3, BPIFB9P, C20orf144, ZNF341, LOC124904890, CHMP4B, ZNF341-AS1, AHCY, MAP1LC3A, PIGU, TP53INP2, GGT7, MMP24, ENSG00000235214, EIF6, GDF5, CEP250, SPAG4, RBM39, ENSG00000289872, SCAND1, AL035420.1, NORAD, AL035420.3, EPB41L1,
DLGAP4, MYL9, TGIF2, DLGAP4-AS1, TGIF2-RAB5IF, MTCL2, SAMHD1, MANBAL, SRC, BLCAP, AL109614.1, TGM2, SNHG17, SNORA71D, SNHG11, RALGAPB, ENSG00000199691, PPP1R16B, MAFB, PLCG1, PLCG1-AS1, ZHX3, LPIN3, EMILIN3, CHD6,
SRSF6, ENSG00000288000, L3MBTL1, MYBL2, TOX2, OSER1, OSER1-DT, GDAP1L1, R3HDML, ADA, CCN5, PABPC1L, KCNS1, WFDC5, DBNDD2, WFDC2, LOC107987282, TNNC2, SNX21, CTSA, NEURL2, PLTP, PCIF1, AL162458.1, ZNF335,
SLC12A5, SLC12A5-AS1, NCOA5, CDH22, ELMO2, SLC2A10, GAPDHP54, AL354813.1, RNU7-173P, RNU7-92P, AL357558.3, LINC00494, RNU7-144P, PREX1, ZNFX1, ZFAS1, SNORD12C, ENSG00000274760, ENSG00000277830, KCNB1, RNF114, SNAI1, AL161937.1, LINC01275, LINC01273,
CEBPB, CEBPB-AS1, PELATON, LINC01270, LINC01271, PTPN1, RIPOR3, RIPOR3-AS1, ADNP, ADNP-AS1, KCNG1, NFATC2, ATP9A, SALL4, ZFP64, TSHZ2, ZNF217, CYP24A1, CBLN4, RNA5SP487, TFAP2C, BMP7, LOC112268270, RAE1, RBM38,
ENSG00000218018, CTCFL, PMEPA1, NKILA, ANKRD60, RAB22A, ENSG00000291067, APCDD1L, APCDD1L-DT, AL050327.1, STX16, STX16-NPEPL1, ENSG00000215440, AL139349.1, AL132655.3, GNAS, ENSG00000276722, GNAS-AS1, ENSG00000274491, ENSG00000275069, NELFCD, ENSG00000285091, CTSZ, EDN3, AL389889.1,
PHACTR3, BX640515.1, LOC105372703, MIR3195, LSM14B, PSMA7, SS18L1, HRH3, ENSG00000130703, RPS21, RPS21-DT, RBBP8NL, LOC105372710, LOC105376995, ENSG00000174403, SLCO4A1, AL357033.1, SLCO4A1-AS1, ENSG00000223669, LINC00659, OGFR, OGFR-AS1, AL117379.1, SLC17A9, BHLHE23,
ENSG00000125514, ENSG00000225978, HAR1B, ENSG00000274915, AL096828.5, AL096828.1, AL096828.3, BIRC7, NKAIN4, FLJ16779, MIR4326, COL20A1, CHRNA4, AL353658.2, ENSG00000226390, KCNQ2, PTK6, AL121829.2, FNDC11, GMEB2, MHENCR, STMN3, TNFRSF6B, SLC2A4RG, ENSG00000273047,
ENSG00000231208, ZBTB46, ABHD16B, DNAJC5, UCKL1, PRPF6, C20orf204, SOX18, TCEA2, AL355803.1, MIR6813, OPRL1, RGS19, LKAAEAR1, MYT1, NPBWR2, PCMTD2, LOC102724159, AJ009632.2, USP25, LINC01549, CXADR, CHODL, D21S2088E, LOC105372753,
MIR155HG, JAM2, ATP5PF, GABPA, APP, APP-DT, CYYR1, ADAMTS1, LINC01697, ENSG00000156273, TIAM1, TIAM1-AS1, SCAF4, EVA1C, SYNJ1, PAXBP1-AS1, OLIG2, AP000282.1, IFNAR2, IFNAR2-IL10RB, IFNGR2, ENSG00000289939, TMEM50B, DNAJC28, ITSN1,
CRYZL1, SLC5A3, MRPS6, ENSG00000272657, RCAN1, ENSG00000288711, RUNX1-AS1, ENSG00000159216, LOC105369306, CBR3, CBR3-AS1, DOP1B, CLDN14, AP000696.2, SIM2, RNA5SP491, HLCS, RIPPLY3, TTC3, PIGP, DYRK1A, AP001437.1, AP001437.2, ETS2, ENSG00000205622,
BRWD1, ENSG00000255568, HMGN1, B3GALT5, B3GALT5-AS1, LINC00323, BACE2, MIR3197, FAM3B, MX1, ENSG00000184012, LINC00112, LINC00479, ZBTB21, ZNF295-AS1, UMODL1, TFF1, SLC37A1, PDE9A, PKNOX1, ENSG00000237864, PDXK, ENSG00000281420, CSTB, RRP1,
AATBC, AGPAT3, RNU6-859P, ENSG00000288593, PFKL, AP001062.1, ENSG00000230061, KRTAP10-2, KRTAP10-3, KRTAP10-4, KRTAP10-11, KRTAP12-4, KRTAP12-5P, KRTAP10-12, TSPEAR, ENSG00000289144, UBE2G2, ENSG00000236519, SUMO3, ITGB2, AL844908.2, BX322559.1, COL18A1-AS1, MIR6815, SLC19A1,
ENSG00000288885, AJ239328.1, ENSG00000289224, COL6A1, AP001476.1, COL6A2, ENSG00000227438, FTCD, SPATC1L, AP001469.1, LSS, MCM3AP-AS1, C21orf58, PCNT, DIP2A, ENSG00000289511, ENSG00000290931, IL17RA, TMEM121B, LINC01664, ADA2, CECR3, CECR2, BID, TUBA8,
DGCR5, CA15P1, SLC25A1, CLTCL1, HIRA, MRPL40, CLDN5, SEPTIN5, GP1BB, TBX1, TXNRD2, COMT, MIR4761, ARVCF, TANGO2, TRMT2A, RANBP1, ZDHHC8, LINC00896, LINC02891, MIR1286, RTN4R, PRODHLP, ENSG00000290950, KLHL22,
CCDC74BP1, ENSG00000276427, SNAP29, PI4KA, CRKL, AIFM3, LZTR1, AC002470.1, THAP7, THAP7-AS1, P2RX6, SLC7A4, AC002472.1, ENSG00000291240, ENSG00000206145, ENSG00000290799, BCRP2, UBE2L3, LOC107985532, ENSG00000284630, PPIL2, MAPK1, TOP3B, IGLV11-55, ENSG00000286129,
IGLV9-49, IGLV1-47, IGLV7-46, IGLV1-44, IGLV7-43, IGLV1-36, ZNF280B, IGLV3-32, ENSG00000253920, ENSG00000253234, IGLJ7, IGLC7, GNAZ, BCR, BCRP8, ENSG00000290449, ENSG00000248409, ZDHHC8BP, ENSG00000234928, ENSG00000227755, ENSG00000224277, IGLL1, AP000345.2, ENSG00000244723, RGL4,
VPREB3, DERL3, MIF, AP000350.6, ENSG00000235689, CABIN1, ADORA2A, UPB1, ADORA2A-AS1, LRRC75B, GGT1, BCRP3, SGSM1, LOC124900481, KIAA1671, LOC105372969, ENSG00000285690, IGLL3P, GRK3, GRK3-AS1, SEZ6L, LOC105372971, ASPHD2, TPST2, MIAT,
ENSG00000226912, MN1, TTC28, CCDC117, ZNRF3, ZNRF3-AS1, KREMEN1, EMID1, AL031186.1, GAS2L1, RASL10A, AC000035.1, NIPSNAP1, MTMR3, HORMAD2, HORMAD2-AS1, LIF-AS1, LIF, LIF-AS2, TBC1D10A, RNF215, MTFP1, LOC105372990, GAL3ST1, PES1,
TCN2, SLC35E4, OSBP2, SELENOM, PLA2G3, DRG1, PISD, PRR14L, RTCB, FBXO7, TIMP3, SYN3, LARGE1, LARGE1-AS1, HMGXB4, RASD2, MB, RBFOX2, Z82215.1, AL022313.2, AL022313.4, CACNG2, ENSG00000234688, Z80897.2, PVALB,
NCF4, MPST, TST, KCTD17, TMPRSS6, SSTR3, RAC2, AL022315.1, CDC42EP1, GGA1, SH3BP1, ENSG00000285304, TRIOBP, H1-0, MICALL1, SOX10, POLR2F-AS1, SLC16A8, AL022322.1, MAFF, TMEM184B, CSNK1E, ENSG00000291015, TPTEP2-CSNK1E, KCNJ4,
DMC1, CBY1, FAM227A, JOSD1, GTPBP1, CBX6, APOBEC3B, APOBEC3D, APOBEC3F, APOBEC3G, APOBEC3H, CBX7, AL031590.1, LOC124905119, SYNGR1, TAB1, MGAT3, MIEF1, ATF4, SACK1F, TNRC6B, ENSG00000261202, ST13, XPNPEP3, RBX1,
MIR1281, CHADL, RANGAP1, ZC3H7B, TEF, ACO2, TOB2, ENSG00000289841, POLR3H, CSDC2, LOC105373044, SREBF2, CENPM, SEPTIN3, PHETA2, NDUFA6, NDUFA6-DT, TCF20, LOC101927344, SERHL2, RRP7BP, POLDIP3, Z93241.1, RNU12, CYB5R3,
ARFGAP3, PACSIN2, TTLL1, BIK, TSPO, TTLL12, SCUBE1-AS2, SCUBE1-AS1, SCUBE1, LINC01639, PNPLA3, Z85994.1, LINC00229, PRR5, PRR5-ARHGAP8, ARHGAP8, LOC101927551, PHF21B, NUP50, NUP50-DT, KIAA0930, UPK3A, FBLN1, ATXN10, LOC107985535,
WNT7B, LOC730668, ENSG00000197182, MIRLET7A3, MIR4763, MIRLET7B, ENSG00000288754, GRAMD4, CERK, TBC1D22A, TRCR1, Z82249.1, TAFA5, LOC124905142, TAFA5-AS1, LOC124905143, Z97192.1, BRD1, ALG12, CRELD2, PIM3, MIR6821, MOV10L1, TRABD, TRABD-AS1,
PPP6R2, SBF1, ADM2, NCAPH2, LMF2, SCO2, TYMP, SYCE3, MAPK8IP2, ENSG00000251322, CHL1, ENSG00000224318, SETMAR, EGOT, BHLHE40, ARL8B, EDEM1, AC026202.2, AC026202.3, LOC105376944, LMCD1, ENSG00000227110, SSUH2, OXTR, SETD5,
THUMPD3-AS1, MTMR14, CPNE9, BRPF1, OGG1, TADA3, ARPC4, ARPC4-TTLL3, TTLL3, IL17RC, ENSG00000288550, CRELD1, PRRT3, AC022007.1, VHL, ENSG00000276678, SEC13, MIR885, ATP2B2, HRH1, VGLL4, TIMP4, PPARG, CAND2, LINC02022,
IQSEC1, ENSG00000223398, HDAC11, HDAC11-AS1, FBLN2, LINC00620, TPRXL, XPC, LSM3, RNA5SP124, GRIP2, AC090952.2, EAF1, METTL6, MIR4270, COLQ, AC027129.1, ANKRD28, AC090945.1, PLCL2, TBC1D5, LOC105376975, SATB1, ENSG00000228956, KCNH8,
KAT2B, UBE2E2, UBE2E2-DT, ENSG00000223791, RPL15, NKIRAS1, NR1D2, THRB, ENSG00000228791, ENSG00000265028, ENSG00000272554, TOP2B, MIR4442, NGLY1, LRRC3B, ENSG00000225386, EOMES, CMC1, AZI2, ZCWPW2, ENSG00000283563, TGFBR2, GADL1, OSBPL10, ZNF860,
GPD1L, CMTM8, AC097639.1, CMTM7, DYNC1LI1, GLB1, TMPPE, SUSD5, ARPP21, VILL, PLCD1, MYD88, OXSR1, ACVR2B, EXOG, SCN5A, WDR48, SCN11A, ENSG00000284669, CSRNP1, RPSA, CTNNB1, TRAK1, ENSG00000232354, SS18L2,
SEC22C, ENSG00000289558, ZBTB47, ENSG00000230084, HHATL, HHATL-AS1, ENSG00000285539, ANO10, ABHD5, AC006058.3, AC006058.1, ENSG00000280435, TCAIM, AC104187.1, CLEC3B, CDCP1, FYCO1, ENSG00000288717, LTF, AC104304.3, TMIE, PTH1R, MYL3, CCDC12, NBEAL2,
ENSG00000236409, SETD2, ENSG00000227398, PTPN23, PTPN23-DT, CSPG5, MAP4, CDC25A, CAMP, ZNF589, FBXW12, PLXNB1, TREX1, SHISA5, UCN2, MIR711, COL7A1, SLC26A6, MIR6824, AC141002.1, ENSG00000285416, DALRD3, NDUFAF3, LAMB2, APEH,
CAMKV, MON1A, SEMA3F, SEMA3F-AS1, SLC38A3, GNAI2, MIR5787, LINC03143, SEMA3B, ENSG00000232352, MIR6872, HYAL3, NAA80, HYAL1, HYAL2, RASSF1, RASSF1-AS1, ENSG00000235058, C3orf18, HEMK1, AC096920.1, CISH, MAPKAPK3, ENSG00000289504, TEX264,
LOC124906237, GRM2, PARP3, RRP9, ABHD14A-ACY1, ABHD14A, ABHD14B, ACY1, DUSP7, TWF2-DT, TWF2, PPM1M, WDR82, ENSG00000242797, PPP2R5CP, PHF7, BAP1, SEMA3G, TNNC1, NEK4, ITIH1, STIMATE, STIMATE-MUSTN1, PRKCD, AC097015.1,
CACNA1D, WNT5A, ERC2, TASOR, ARHGEF3, AC097358.2, IL17RD, HESX1, ARF4, FLNB, ENSG00000283511, PTPRG, THOC7, ATXN7, SCAANT1, PSMD6, PRICKLE2, ADAMTS9, MAGI1, AC114401.1, SUCLG2, SUCLG2-DT, TAFA4, EOGT, ENSG00000244513,
ENSG00000240265, FOXP1, EIF4E3, PPP4R2, PDZRN3, PDZRN3-AS1, ENSG00000278934, FAM86DP, LINC02018, ENSG00000272710, ENSG00000290410, ENSG00000172971, ENSG00000282912, ENSG00000241622, DUX4L26, RPL23AP49, LINC00960, ROBO2, ROBO1, GBE1, VGLL3, HTR1F, LOC105377198, CGGBP1, ZNF654,
LOC128031834, C3orf38, EPHA6, LOC124909397, OR5H5P, DCBLD2, AC091212.1, FILIP1L, TFG, SENP7, ZBTB11, ZBTB11-AS1, ALCAM, ENSG00000242759, DUBR, CIP2A, DZIP3, NECTIN3, ENSG00000242242, PHLDB2, TAGLN3, C3orf52, LOC105374042, RMP64, NEPRO-AS1,
SIDT1, USF3, ZDHHC23, ATOSBP1, TIGIT, AC092468.1, IGSF11, UPK1B, B4GALT4, ARHGAP31, ARHGAP31-AS1, GPR156, LRRC58, BTNL12P, FSTL1, RABL3, GTF2E1, STXBP5L, AC072026.2, ILDR1, FAM162A, PARP9, DTX3L, HSPBAP1, SLC49A4,
PDIA5, SEC22A, AC112503.1, ADCY5, HACD2, ENSG00000239523, ENSG00000250174, MYLK, ENSG00000288806, KALRN, ITGB5, HEG1, SLC12A8, ZNF148, ENSG00000289324, LOC105374312, ENSG00000284660, FAM86JP, LINC02614, AC092903.2, SLC41A3, SLC41A3-AS1, ALDH1L1, LOC124909426, LOC105374088,
LOC124906280, UROC1, NUP210P1, SF3A2P1, ENSG00000280053, PLXNA1, ENSG00000243016, ENSG00000288769, LINC01471, ENSG00000282975, AC084035.1, TPRA1, MIR7976, ABTB1, RUVBL1-AS1, EEFSEC, RUVBL1, DNAJB8-AS1, GATA2, ENSG00000244300, RPN1, ACAD9, ACAD9-DT, EFCC1, RAB43,
AC108673.2, RHO, H1-8, NUDT16, NUDT16-DT, DNAJC13, RAB6B, SLCO2A1, RYK, ENSG00000240006, AMOTL2, KY, EPHB1, PPP2R3A, STAG1, STAG1-DT, NCK1, NCK1-DT, DZIP1L, NME9, MRAS, FAIM, LINC01391, FOXL2, FOXL2NB,
RBP1, NMNAT3, CLSTN2, PXYLP1, ZBTB38, RASA2, LRRC78P, RNF7, ENSG00000285558, TFDP2, ATR, PLS1, ENSG00000239641, TRPC1, PAQR9, PAQR9-AS1, CHST2, DIPK2A, PLOD2, GYG1, HLTF, HLTF-AS1, HPS3, PFN2, SIAH2,
ENSG00000289005, MED12L, ARHGEF26, DHX36, PLCH1, MISO1, GMPS, TIPARP, ENSG00000240875, LEKR1, LINC00881, ENSG00000289409, VEPH1, SLC66A1LP, IQCJ-SCHIP1, IL12A, C3orf80, IL12A-AS1, KRT8P12, PDCD10, GOLIM4, AC069243.1, ENSG00000206120, MYNN, LRRC34,
LRRIQ4, GPR160, PRKCI, SLC7A14, TNIK, LOC102724479, PLD1, FNDC3B, NLGN1, ENSG00000288895, TBL1XR1, ZNF639, USP13, FXR1, SOX2, ENSG00000289435, DCUN1D1, MCCC1, B3GNT5, MCF2L2, SNHG33, KLHL24, YEATS2, MAP6D1, EIF2B5,
ENSG00000272721, ABCF3, VWA5B2, MIR1224, CAMK2N2, ECE2, PSMD2, EIF4G1, FAM131A, CLCN2, POLR2H, THPO, ENSG00000289500, CHRD, LINC01840, C3orf70, ETV5, DGKG, DNAJB11, TBCCD1, LINC02043, ST6GAL1, LPP, LPP-AS2, P3H2,
P3H2-AS1, CCDC50, FGF12, FGF12-AS2, MB21D2, PLAAT1, LINC02028, LOC102724877, ENSG00000289385, ENSG00000225742, ATP13A3, ENSG00000233058, AC046143.2, LOC124909475, XXYLT1, PPP1R2, AC069213.1, SDHAP2, MIR6829, TNK2, ENSG00000224614, ENSG00000289747, TFRC, DYNLT2B, TM4SF19-AS1,
ENSG00000272741, NAA50P2, ENSG00000232065, PIGX, CEP19, PAK2, MELTF-AS1, MELTF, DLG1, DLG1-AS1, BDH1, RUBCN, LRCH3, DRC9, LMLN, ENSG00000226435, ENSG00000291192, ZNF141, ENSG00000251535, AC079140.6, PIGG, ZNF721, TMEM271, NEUID, PDE6B,
ENSG00000272927, SLC49A3, PCGF3-AS1, ENSG00000289983, AC139887.3, AC139887.5, TMEM175, GAK, DGKQ, IDUA, SLC26A1, FGFRL1, AC019103.1, RNF212, AC092535.4, SPON2, CTBP1, MAEA, UVSSA, FAM53A, SLBP, TACC3, TMEM129, FGFR3, NELFA,
NICOL1, ENSG00000251148, FAM193A, SH3BP2, ENSG00000286900, LRPAP1, AL121796.1, ENSG00000250986, NSG1, MSX1, CYTL1, EVC2, EVC, CRMP1, ENSG00000289414, JAKMIP1, C4orf50, JAKMIP1-DT, WFS1, ENSG00000286176, LINC02481, KIAA0232, TBC1D14, AC097382.3, ENSG00000200867,
SORCS2, PSAPL1, AFAP1, LOC389199, ABLIM2, ENSG00000290015, SH3TC1, ACOX3, AC105345.1, GPR78, CPZ, ENSG00000258507, HMX1, UNC93B8, FAM86KP, LOC105369250, ENSG00000251624, ENSG00000284648, WDR1, RNA5SP155, ENSG00000289865, ENSG00000246095, CPEB2, CPEB2-DT, CC2D2A,
FBXL5, PROM1, FAM184B, LCORL, SLIT2, KCNIP4, ENSG00000250039, ENSG00000289201, DHX15, CCDC149, LGI2, ANAPC4, SEL1L3, RBPJ, PGCKA1, RELL1, PGM2, TBC1D1, KLF3, ENSG00000231160, KLHL5, RFC1, SMIM14, SMIM14-DT, UBE2K,
ENSG00000180610, PDS5A, N4BP2, ENSG00000205794, RBM47, APBB2, UCHL1, UCHL1-DT, LIMCH1, AC108050.1, LINC00682, BEND4, SHISA3, ATP8A1, ENSG00000260519, GABRB1, NFXL1, TEC, SLAIN2, ZAR1, OCIAD2, DCUN1D4, SNORA26, DANCR, LOC107986281,
MIR4449, RASL11B, LNX1-AS2, CHIC2, ENSG00000287534, KDR, SRD5A3, ENSG00000288695, CLOCK, ENSG00000272969, CEP135, EXOC1-AS1, CRACD, AASDH, ENSG00000269921, ARL9, HOPX, REST, IGFBP7, IGFBP7-AS1, AC111197.1, ENSG00000205682, ENSG00000289308, UBA6, UBA6-DT,
ENSG00000270228, AC021146.12, RUFY3, AC009570.1, GRSF1, MOB1B, MOB1B-AS1, SLC4A4, NPFFR2, ADAMTS3, ANKRD17, RASSF6, CXCL3, BTC, NUP54, ENSG00000286074, SOWAHB, SEPTIN11, ENSG00000289586, CCNI, ENSG00000289496, CCNG2, CNOT6L, ENSG00000289379, ANTXR2,
FGF5, BMP3, RASGEF1B, HNRNPD, ENSG00000272677, HNRNPDL, TMEM150C, SCD5, LIN54, CDS1, WDFY3-AS2, WDFY3, ARHGAP24, MAPK10, PTPN13, C4orf36, AFF1, KLHL8, HSD17B11, ABCG2, TIGD2, GPRIN3, SNCA, GRID2, SMARCAD1,
SMARCAD1-DT, UNC5C, ENSG00000271474, RAP1GDS1, ENSG00000289532, METAP1, ADH5, LOC100507053, MTTP, TRMT10A, DNAJB14, H2AZ1, ENSG00000245322, DDIT4L, DDIT4L-AS1, PPP3CA, BANK1, SLC39A8, MANBA, ENSG00000248740, CXXC4-AS1, TET2, PPA2, GSTCD, INTS12,
NPNT, LEF1, LEF1-AS1, COL25A1, COL25A1-DT, CASP6, ENSG00000288913, ELOVL6, ENSG00000250103, PITX2, ENSG00000249519, AP1AR, ENSG00000260526, NEUROG2, ANK2-AS1, ANK2, ARSJ, UGT8, PDE5A, PRDM5, QRFPR, ANXA5, SMIM43, PP12613, TRPC3-AS1,
TRPC3, BBS12, ENSG00000224786, SPRY1, ANKRD50, FAT4, AC097462.3, HSPA4L, LARP1B, PGRMC2, JADE1, PABPC4L, ELF2, ENSG00000288785, MGARP, CLGN, MGAT4D, ENSG00000280262, ELMOD2, TBC1D9, ENSG00000273472, IL15, GAB1, SMAD1, ENSG00000151611,
SLC10A7, ENSG00000288998, TMEM184C, ENSG00000251298, ARHGAP10, NR3C2, ENSG00000287292, DCLK2, LRBA, PRSS48, FBXW7, MIR4453HG, ARFIP1, TIGD4, ENSG00000287642, TRIM2, ENSG00000288637, MND1, TMEM131L, TLR2, RNF175, LRAT, GUCY1A1, GUCY1B1, PDGFC,
ENSG00000250622, GRIA2, ETFDH, C4orf46, TMEM192, CPE, CBR4, ENSG00000251445, SH3RF1, ENSG00000198948, AADAT, LOC124900869, GALNTL6, HMGB2, ENSG00000288728, ENSG00000286039, GPM6A, VEGFC, ENSG00000177822, AC108142.1, DCTD, CDKN2AIP, ING2, ING2-DT, STOX2,
RPL6P16, LINC02363, CASP3, PRIMPOL, CENPU, ACSL1, ENSG00000286256, SLC25A4, SNX25, CCDC110, ENSG00000249679, PDLIM3, TLR3, FAM149A, AC107050.1, FAT1, FAUP3, AC122138.1, FRG1, FRG1-DT, RNA5SP174, RNA5SP175, ENSG00000250053, PLEKHG4B, SDHA,
CCDC127, ENSG00000260774, ENSG00000286001, ENSG00000248925, PDCD6, PDCD6-AHRR, AHRR, EXOC3, ENSG00000221990, SLC9A3-OT1, ENSG00000225138, MIR4456, CEP72, ENSG00000249650, TPPP, ENSG00000289088, ENSG00000285522, NKD2, SLC12A7, TERT, CLPTM1L, ENSG00000286388, SLC6A3, LPCAT1, ENSG00000271119
